Compounds and their targets, Probes & Drugs
Organism: Homo sapiens
Each line gives the genes, then the name.

WEE1 (biochemical pActivity 5.4); CHEK1 (biochemical pActivity 6.33) -> PD183434
WEE1 (biochemical pActivity 7.23); CHEK1 (biochemical pActivity 4.46) -> PD015675
WEE1 (biochemical pActivity 7.24); PKMYT1 (biochemical pActivity 6.35); WEE2 (biochemical pActivity 8.33) -> PF0665148100
WEE1 (biochemical pActivity 7.52); CHEK1 (biochemical pActivity 7.75) -> PD005698
WEE1 (biochemical pActivity 7.64); CHEK1 (biochemical pActivity 6.39); SRC (biochemical pActivity 4.89) -> PD005403
WEE1 (biochemical pActivity 7.82); CHEK1 (biochemical pActivity 6.54); CDK1 (cellular pActivity 6.6) -> PD083322
WEE1 (biochemical pActivity 8.06) -> PD128203
WEE1 (biochemical pActivity 9.1) -> WEE1-IN-5
WEE1 (cellular pActivity 8.14) -> ZNL-02-012
WEE1 (cellular pActivity 8.35) -> ZNL-02-040
WEE1 (cellular pActivity 8.5) -> ZNL-02-047
WEE1 (inhibitor; biochemical pActivity 8.05) -> APO-50815
WEE1 (inhibitor; biochemical pActivity 8.41; cellular pActivity 6.62; drug target) -> azenosertib
WEE1 (inhibitor; biochemical pActivity 8.68; cellular pActivity 6.73) -> WEE1-IN-7
WHR1 (biochemical pActivity 7.62) -> ZT-12-037-01
WIZ (binding agent) -> dWIZ-1
WIZ (biochemical pActivity 7.26); TGR (biochemical pActivity 4.4) -> ML183 Analog
WIZ (degrader; biochemical pActivity 6.12; cellular pActivity 7.89) -> dWIZ1
WNK1 (biochemical pActivity 7.02; cellular pActivity 5.86) -> WNK-IN-1
WNK1 (biochemical pActivity 8.4; cellular pActivity 6.45) -> WNK-IN-11
WNK1 (cellular pActivity 5.4) -> WNK1-IN-1
WNT1 (biochemical pActivity 7.47); DYRK1A (biochemical pActivity 9.0) -> PMID28766366-Compound-Scheme12-1
WNT3A (biochemical pActivity 9.42; cellular pActivity 9.42); PORCN (inhibitor; biochemical pActivity 9.0; cellular pActivity 9.4; drug target) -> WNT-974
WNT3A (cellular pActivity 8.64) -> YW2065
WRN (biochemical pActivity 6.64); BLM (biochemical pActivity 4.95) -> NSC 617145
WRN (biochemical pActivity 7.0) -> Werner syndrome RecQ helicase-IN-2
WRN (biochemical pActivity 7.22) -> Werner syndrome RecQ helicase-IN-3
WRN (biochemical pActivity 7.22; cellular pActivity 7.47) -> Werner syndrome RecQ helicase-IN-4
WRN (biochemical pActivity 8.0) -> PD233563
WRN (inhibitor; biochemical pActivity 11.06) -> MOMA-341
WRN (inhibitor; biochemical pActivity 4.91) -> compound 6 [PMID: 38134034]
WRN (inhibitor; biochemical pActivity 5.57); BLM (inhibitor; biochemical pActivity 5.74) -> ML216
WRN (inhibitor; biochemical pActivity 6.89) -> VVD-214
WRN (inhibitor; biochemical pActivity 7.0; cellular pActivity 7.28) -> HRO761
WRN (inhibitor; biochemical pActivity 7.58) -> H3B-960
WRN (inhibitor; biochemical pActivity 8.0) -> H3B-968
XBP1 (cellular pActivity 7.1) -> PD150673
XDH (biochemical pActivity 4.01) -> Ciwujianoside B
XDH (biochemical pActivity 4.03) -> Ferulaldehyde
XDH (biochemical pActivity 4.06); GUSB (biochemical pActivity 5.8); BCHE (biochemical pActivity 4.89) -> PD221756
